Organism: Homo sapiens
Source: miEAA, miRTarBase mature

microRNAs (16):
hsa-miR-1248, hsa-miR-1237-3p, hsa-miR-1-3p, hsa-miR-380-3p, hsa-miR-578, hsa-miR-4795-3p, hsa-miR-146a-5p, hsa-miR-335-3p, hsa-miR-1250-3p, hsa-miR-6516-3p, hsa-miR-6868-3p, hsa-miR-203a-3p, hsa-miR-2054, hsa-miR-126-5p, hsa-miR-526b-5p, hsa-miR-375-3p

microRNA set: IFIT1
